GO term: complement component C3a receptor activity
Species: Mus musculus
Database: Gene Ontology annotations
Description: Combining with the C3a product of the complement cascade and transmitting the signal from one side of the membrane to the other to initiate a change in cell activity.
Identifier: GO:0004876
Parent terms: is a complement receptor activity
Aspect: molecular function
Evidence codes: IBA biological aspect of ancestor; IEA electronic annotation; ISO sequence orthology

Genes annotated directly (1):
- C3ar1 (complement component 3a receptor 1): enables, IEA; IBA; ISO
